microRNA set: H3K27me3 modified histone binding (GO:0061628)
Species: Homo sapiens
Database: miEAA, GO Annotations indirect mature

microRNAs (70):
hsa-miR-548ac, hsa-miR-5787, hsa-miR-615-3p, hsa-miR-744-5p, hsa-miR-4508, hsa-miR-647, hsa-miR-383-3p, hsa-miR-4284, hsa-miR-3148, hsa-miR-1910-3p, hsa-miR-518e-5p, hsa-miR-519c-5p, hsa-miR-24-3p, hsa-miR-6511a-5p, hsa-miR-4430, hsa-miR-519a-5p, hsa-miR-3178, hsa-miR-6507-3p, hsa-miR-519b-5p, hsa-miR-548d-3p, hsa-miR-6842-3p, hsa-miR-4486, hsa-miR-7-5p, hsa-miR-3652, hsa-miR-4464,
hsa-miR-6838-3p, hsa-miR-6508-5p, hsa-miR-4446-5p, hsa-miR-548as-3p, hsa-miR-4748, hsa-miR-4434, hsa-miR-548bb-3p, hsa-miR-4755-5p, hsa-miR-526a-5p, hsa-miR-520c-5p, hsa-miR-4531, hsa-miR-4694-3p, hsa-miR-6808-5p, hsa-miR-449c-5p, hsa-miR-548h-3p, hsa-miR-4505, hsa-miR-2355-3p, hsa-miR-522-5p, hsa-miR-5006-3p, hsa-miR-518d-5p, hsa-miR-5703, hsa-miR-873-5p, hsa-miR-335-5p, hsa-miR-211-5p, hsa-miR-1256,
hsa-miR-2682-5p, hsa-miR-329-5p, hsa-miR-523-5p, hsa-miR-4777-5p, hsa-miR-623, hsa-miR-7977, hsa-miR-4423-3p, hsa-miR-518f-5p, hsa-miR-4646-3p, hsa-miR-4516, hsa-miR-21-5p, hsa-miR-6832-3p, hsa-miR-940, hsa-miR-374b-5p, hsa-miR-6893-5p, hsa-miR-548z, hsa-miR-545-5p, hsa-miR-34b-5p, hsa-miR-204-5p, hsa-miR-8067
